# GATA6 (GATA binding protein 6)

Organism: Homo sapiens
Source: ChEA3 tissue library, hematopoietic
Content: genes co-expressed with the factor in samples of this tissue

Co-expressed genes (300):
COL5A2 GJA1 PITX2 HSPB8 CALD1 TENM3 MYL7 AMOTL2 KRT16P2 KRT16P3 COL4A1 KRT16P1 NKX1-2 COL11A1 BAMBI NTS SERPINH1 FSTL1 HAS2 CDH11 NUAK1 OR5H5P SOX17 ITGAV IRS4
OR7E101P SLCO2A1 DIO3 SALL1 ANKRD1 SPARC COL4A2 ARHGAP40 LOX EVX1 CAP2 COL5A1 CLDN6 FIBIN BOK ADAMTS12 HAPLN1 MATN3 SNX7 CCN1 SPRY4 SEPTIN10 LYPD6 ZIC3 FTH1P2
LIN28A PODXL FBN2 TMEM47 SERPINE2 DKK3 KRT34 MYO1B ATP12A PPP1R3C TEAD1 SULF1 GNG12 EFEMP1 RPRM MYL9 OLFML3 SFRP2 BMP4 GRP FLRT3 CLIC4 CDH2 MFGE8 TPM1
ITGB1 WLS EXT1 HAND1 FN1 ARMCX2 CER1 GSC SP5 FNDC4 KRTAP1-5 PRTG KRT8 SERPINE1 SP6 EVA1A SPOCK1 PEA15 THY1 TAGLN KRTAP1-1 IGFBP3 KITLG HOXC10 FERMT2
NES LUM C11orf87 FZD7 APLNR NNMT CEMIP EFS ERRFI1 ISLR PPIC HSPB7 LHX1 PTX3 RP11-359E7.3 TBXT FBXL7 VEGFC PRSS23 COL4A6 FOXD1 NGF DAG1 NLGN4X INHBA
ADAMTS1 EFEMP2 COPZ2 FLG SLC1A1 ADAM12 SHISA6 WNT5B COL26A1 KRT18 PERP RAB23 TEAD2 RHOBTB3 PARVA CRIPTO FTH1P15 ITGB5 KRT33B FAP ANTXR1 FST TRPC4 RGMB TNFRSF12A
ACTA2 BMP2 MEDAG COL1A1 P3H2 ITLN2 ACTC1 POSTN ISM1 TNC MFAP5 TRABD2B PDGFRB DAB2IP COL12A1 SOX9 LEFTY1 TRNP1 RFLNA LRRN1 MAGEB17 SMARCA1 SLC22A3 ELN CRYAB
LMOD1 FLNC PCDH18 GPC1 LYPD1 LIMS2 SGCD DCN IFNWP19 HAS3 GPRC5B STC2 LOXL2 GLI3 DSP CTHRC1 FSCN1 PEG10 CRLF1 AMIGO2 KRT16 CALCR C5orf46 JPH2 CHSY3
KCNMA1 ARSJ CNN3 THBS2 CDC42EP5 TPM2 PDLIM4 GPX8 SDC2 COL1A2 HEG1 GPC4 FNDC1 HSPB2 MMP14 LURAP1L SDC4 CCDC80 PFN2 GPR37 CST1 RAPH1 CNTNAP2 GATA4 NDST1
EPHA2 ANXA2 ENAH CCN2 ITGA11 AC004231.7 DDR2 TUBB2B CST2 IGFBP6 IRX2-DT MAP1B CAV1 SYTL5 TGFBI FGF7 EPAS1 ITGBL1 EXTL1 GAS6 EDIL3 CD151 KIRREL1 RCN1 CRABP2
LEFTY2 ANXA5 PLAT IGFBP7 KDELR2 LTBP2 OLFM2 CALU GLIS2 FKBP10 NRG1 PTPN21 HRCT1 BDNF FRMD6 TNFRSF11B ADORA1 CAVIN3 LRIG3 SMAD6 CCKBR CCN4 ADAMTS7 SH3PXD2B PLOD2
SLC7A8 ALPK3 C8orf48 HTRA1 RAI14 FOXS1 LIN28B GPC6 CDR1 DKK1 MXRA7 NOTCH3 KRTAP2-3 FBN1 PALLD BGN SIPA1L2 CRIM1 SERTAD4 SIX2 RGS4 LIMA1 ID4 CD276 FAT1
